Organism: Homo sapiens
Source: Harmonizome
SNP-phenotype associations curated by ClinVar users from various sources

MASP2 deficiency: MASP2
Hypocalciuric hypercalcemia, familial, type 2: GNA11
Porphyria, acute intermittent, nonerythroid variant: HMBS
Cerebrooculofacioskeletal syndrome 4: ERCC1
MACULAR CORNEAL DYSTROPHY, TYPE II: CHST6
Charcot-Marie-Tooth disease type 2D: GARS1
Hemochromatosis type 4: SLC40A1
  Hemochromatosis type 4 (also called ferroportin disease) is a form of rare hereditary hemochromatosis (HH; see this term), a group of diseases characterized by excessive tissue iron deposition of genetic origin. (Orphanet Rare Disease Ontology, Orphanet_139491)
Isovaleryl-CoA dehydrogenase deficiency: IVD
Pontocerebellar hypoplasia, type 2e: VPS53
  NT MGI. (Human Disease Ontology, DOID_0060271)
Spastic paraplegia 46, autosomal recessive: GBA2
4-Hydroxyphenylpyruvate dioxygenase deficiency: HPD
Lattice corneal dystrophy type 3A: TGFBI
Dyskeratosis congenita autosomal dominant: TERC, TERT, TINF2
Spastic paraplegia 45, autosomal recessive: NT5C2
Kallmann syndrome 1: ANOS1
Orofaciodigital syndrome 6: CPLANE1
Wolcott-Rallison dysplasia: EIF2AK3
Arrhythmogenic right ventricular cardiomyopathy, type 8: DSP
Permanent neonatal diabetes mellitus: ABCC8, GCK, KCNJ11
  Permanent neonatal diabetes mellitus (PNDM) is a monogenic form of neonatal diabetes (NDM, see this term) characterized by persistent hyperglycemia within the first 12 months of life in general, requiring continuous insulin treatment. (Orphanet Rare Disease Ontology, Orphanet_99885)
Papillon-Lefèvre syndrome: CTSC
Diabetes mellitus, insulin-dependent, 20: HNF1A
Rhabdoid tumor predisposition syndrome 2: SMARCA4
Hypotrichosis simplex: APCDD1
  Hypotrichosis simplex (HS) or hereditary hypotrichosis simplex (HHS) is characterized by reduced pilosity over the scalp and body (with sparse, thin, and short hair) in the absence of other anomalies. (Orphanet Rare Disease Ontology, Orphanet_55654)
Nemaline myopathy 2, autosomal recessive: NEB
Pendred's syndrome: SLC26A4
McKusick Kaufman syndrome: MKKS
Sensorineural deafness with mild renal dysfunction: BSND
Spermatogenic failure 14: ZMYND15
Deafness, autosomal recessive 63: LRTOMT
Leukoencephalopathy with Brainstem and Spinal Cord Involvement and Lactate Elevation: DARS2

Collection: ClinVar Gene-Phenotype Associations
